Organism: Homo sapiens
Source: Harmonizome dataset CCLE Cell Line Gene Expression Profiles
Set type: cell line
Association: gene-cell line associations by differential expression of gene across cell lines
Measurement: gene expression by microarray

High expression (376):
EPHA1, ISX, CES2, TAS1R2, LAD1, NOXA1, KRAS, CHP2, PPP1R1B, ETNK1, TDRD1, CCNO, IGBP1, HTR1B, OTC, AKR1C4, STYXL2, DNAH12, AQP1, MLEC, CBLC, CA13, MYO1A, GCNT7, SLC25A5,
LOC100507201, SLC9C2, ERN2, CNDP1, KLK7, CHST5, FUT2, LRRC72, CHDH, CDH17, TCF20, ZDHHC3, C16orf78, ZNF252P-AS1, CLDN3, AAA1, SPHK2, ABHD11, AKAP1, ADCK5, MYH14, BCL2L14, PTCD3, GSKIP, PPP1R12B,
IGHV3-73, EPB41L4B, HDHD3, PLEKHG6, TTLL12, HUNK, FBXO4, ETFRF1, TERB1, SAA3P, ISM2, GLYCTK, SLC27A4, PDSS1, CD300LD-AS1, PLEKHH1, KPLCE, LOC100505685, UGT1A8, PRR15L, ETHE1, GRIN2D, FOXA3, PSMD1, PPARA,
SURF6, CNNM4, GUCY2C, MAP3K20-AS1, SERPINB6, ANKRD40CL, VIL1, B3GALT5, PLEKHS1, NDUFA10, SFT2D3, NPHP3-AS1, KLK11, FCGRT, ZNF619, LOC100507389, AKAP19, XPO4, MISP, FABP1, ABO, ADRA2A, SPOUT1, TMEM164, NT5DC3,
PPP1R3A, IGSF9B, EEPD1, AEBP2, TNK2, POLR1G, SUOX, ODF1, SPATA31D1, TM4SF4, LY6G6C, AHCYL2, PLEKHA5, INTS8, HNF1A, MLXIPL, IDH1, HMGCS2, ELOVL7, FGF23, SGPP2, POF1B, SLC11A1, SACK1H, PFKL,
RNF43, SPMAP1, CAMK2A, MRRF, NXPE1, RAB15, ADCK1, SREBF2, IMPG1, LRATD1, CREG2, TTTY5, TRABD2A, ANKS6, MUC17, MIPEP, TAF1, LOC730102, SLC12A2, MGST3, VSIG10, NUP210P1, HEATR9, KHK, IQGAP3,
PHGR1, PRR15, CCDC61, SEC16B, MPL, CLPS, SH3BGRL2, IDNK, CANT1, DKK4, KRTAP4-4, ZBTB7B, PCDHA5, HEPH, REDIC1, NIPAL2, LGALS4, RAB11FIP1, DRC2, KIAA1671, ALDH18A1, SEMA4G, LINC00485, CYP11B1, HOXC11,
SLC3A1, LAS1L, OR1J2, GSTZ1, MYO15B, DYNLT2, LINC02873, ANXA13, ADCY10, GPA33, ACE, C20orf96, OCLM, TMEM120A, SPIRE2, RXFP3, LACTB2, ANKMY1, YWHAH-AS1, SYNDIG1L, PXT1, FSAF1, LOC100131496, CAPN8, FLG2,
NR1I2, DDX18, DPEP1, RPGRIP1, RAB40B, CDX1, ART1, CABP1, AGAP11, EVPL, FBXO34, SP5, PLA2G2F, TST, PPP1R36, FGF8, DAOA, LOC100506319, CCDC60, ATP6V1C2, TRMT2B, GNPAT, KLK10, FBXL6, RDH13,
MYRF, REEP6, PIK3C2B, ZBTB7C, CADPS, GRIK1-AS1, C1orf198, LYRM1, SGK2, KLK6, ACSS1, COA3, TPRN, CRYL1, ASB10, ADAMTS9-AS1, THEM6, SH2D6, ASL, TMEM102, LOC285847, LINC00029, EPB41L1, FABP2, LOC284788,
KDM7A, GSDMB, FCSK, TMEM174, PRELID2, UTS2R, SAMD5, GPR35, AKR7A3, PCYT2, ROCK2, GALC, SI, D2HGDH, ELF3, DNPEP, SP6, CNNM3, CEP170B, MNX1, GPX2, PLCD3, KCNE3, MMP27, LOC339298,
PPP1R14D, PP12613, NPHS2, ATP10B, DEGS2, SLC28A3, LONRF3, TSSK1B, REN, MYF5, GJD4, UPK3A, H1-0, RNPEP, SRSF8, LRRC74A, DKFZP434A062, KCNK10, ADGRG7, OR5J2, RGSL1, TMPRSS2, LMTK2, GAN, PPP2R5A,
GRM2, CDRT15L2, KRT72, KRT20, AK7, NRARP, RAPGEFL1, ZNF575, IL21, CCDC170, DNASE2B, LPIN2, MUC3A, OR2F2, SYBU, RAB11FIP4, ITGB1BP2, KDELR1, C19orf48P, LMAN1L, ANKH, VIPR1, ALDH9A1, YIPF6, CASP5,
CTSE, EEF1D, BICDL2, OR2K2, ITLN1, TRPM4, MSH2, ZC3H8, SLCO1C1, LOC100499194, UGT8, KRT36, TULP1, OR52D1, AXIN2, PLA2G4F, LOC388882, PEPD, OR10H2, LY6G6E, GATA4, MEFV, AQP4-AS1, CDX2, GOLGA7B,
IL1RN, LOC100506725, DIAPH2, OVOL2, ZDHHC11, SLC34A1, CEACAM19, OR14J1, LCNL1, ZBTB42, KRTAP3-3, PHETA1, PCDHGA9, SYCE1, QARS, EML4, ZC3H12B, KCNQ1, CARMIL1, EPHX2, SLC17A4, LIG1, CD300LB, ITPK1, PKD1L1,
C8G

Low expression (197):
SEC22C, BTF3L4, LOC100505774, NME7, NDRG4, NTRK1, RRAGC, PFDN4, NACAD, ICA1L, SOAT1, IZUMO4, MARK4, WDPCP, SH3GLB1, CEMP1, PDE6D, TCP11, IL26, ARL3, EFCAB7, ZC2HC1A, KLHL11, UROD, AGO3,
CXXC1P1, LIPA, ECH1, TRNAU1AP, HCFC2, HDIP1, ECI2, CFAP119, C5orf15, JPH4, ACYP2, APOO, KRT10-AS1, CXorf38, ACTR10, OBP2A, MTMR7, MAP3K3, P3H1, STARD3NL, XPR1, MCRIP1, SHCBP1L, XIRP2, VCF2,
SLC26A8, C17orf75, MIB1, BCL2A1, LOC100506844, SLC9B2, HRAS, C11orf65, SLC26A2, COPS4, TCF15, DHPS, TBCCD1, GNL2, MTMR9, ZGLP1, FTSJ1, AKAP14, MAGED2, NCKAP5L, IKBIP, ZNF655, TLX3, MAP3K19, REG1B,
DNAJB5, AKR1B1, ZMYM4, EVC2, CNPY4, IL17B, SPATA1, SMARCA5, SEC14L1, AIRIM, AFG2A, FTO, PHEX, WDR47, SIT1, PPP2R5B, MLLT11, TAS2R40, SEC63, GSX1, PPM1K, CSGALNACT2, MAN1A2, KATNAL1, SIKE1,
ZNF496, PIN1, THAP6, ZNF555, SRRM5, BBS12, ZNF182, RECQL, FAM161B, LOC100506922, AKIRIN1, LRRC40, PHF1, NEK1, UBE2D3, RTCA, PAQR3, ODAD3, DZIP3, PHF20, ZNF561, CLDND1, RWDD3, MBL1P, ZCCHC17,
ZNF136, ATP6V0E2, HK1, APCDD1L, ZNF653, SPATA31G1, SMNDC1, UBE2L6, FBXL2, PIGK, FBXL5, ASB3, SNX4, DBIL5P2, S100PBP, SLC39A13, POMGNT1, BMP10, HSPA13, SHFL, POU5F1P4, ZFP30, TMEM8B, SLAIN2, ACOXL,
SEC62, SNX3, ANKRD37, LRFN5, RIT1, NKIRAS1, JMJD6, DMAP1, ABCA12, NXNL2, NEB, CHIC2, ZSWIM7, ABCA7, PSMC3IP, BRINP3, ZNF546, OSTM1, ODF2L, FUNDC1, TBC1D19, PLEKHM2, IFI6, B3GALT6, CHMP5,
VPS37A, CHST12, TTC7B, RUFY3, HEXA, SLC29A4, STK32B, EFEMP2, CCDC167, ADH5, PORCN, EPS15, SPATA19, FAXC, ERI1, FBXW11, DBN1, MSN, BCAS2, HMGN3, ZNF862, SP140L

Gene list: SNU245
cell line derived from biliary_tract (Cancer Cell Line Encyclopedia)
